# GOBP_REGULATION_OF_LIPID_STORAGE

Organism: Homo sapiens
Source: MSigDB 2026.2.Hs, GO biological process

regulation of lipid storage

Members (46):
TTC39B, ABCA1, ZC3H12A, ALKBH7, FTO, VSTM2A, PLIN5, NFKBIA, ABCG1, APOB, TNF, ACACB, MIR34A, MIR144, NR1H3, MIR10B, LPL, PPARA, PTPN2, CRP, MIR146A, IL6, PLIN3, C3, SREBF2,
SIRT1, NR1H2, ITGB3, TAOK3, HILPDA, EHD1, NFKB1, PLIN2, MSR1, CD36, PPARG, TREM2, CLSTN3, MIR138-1, ITGAV, CES1, LEP, SCARB1, PLA2G10, IKBKE, FBXW7

Exact source: GO:0010883
